Esophageal Stenosis
Homo sapiens, Enrichr library DisGeNET

Set type: genes associated with a disease
Resource: https://www.disgenet.org

Genes (20):
- ACD (ACD shelterin complex subunit and telomerase recruitment factor)
- COL7A1 (collagen type VII alpha 1 chain)
- CTC1 (CST telomere replication complex component 1)
- DKC1 (dyskerin pseudouridine synthase 1)
- FERMT1 (FERM domain containing kindlin 1)
- KIT (KIT proto-oncogene, receptor tyrosine kinase)
- LAMA3 (laminin subunit alpha 3)
- LAMB3 (laminin subunit beta 3)
- LAMC2 (laminin subunit gamma 2)
- MMP1 (matrix metallopeptidase 1)
- NHP2 (NHP2 ribonucleoprotein)
- NOP10 (NOP10 ribonucleoprotein)
- PARN (poly(A)-specific ribonuclease)
- RTEL1 (regulator of telomere elongation helicase 1)
- SOD2 (superoxide dismutase 2)
- TERC (telomerase RNA component)
- TERT (telomerase reverse transcriptase)
- TINF2 (TERF1 interacting nuclear factor 2)
- USB1 (U6 snRNA biogenesis phosphodiesterase 1)
- WRAP53 (WD repeat containing antisense to TP53)
